GO term: gel phase of interstitial matrix
Species: Homo sapiens
Database: Gene Ontology annotations
Description: Hydrogel filling the interstitial extracellular matrix space. Composed of proteoglycans such as hyaluronan and lectin-binding proteoglycans, SPOCK proteoglycans and small leucin-rich proteoglycan (SLRP).
Identifier: GO:0140150
Parent terms: is a external encapsulating structure; part of interstitial matrix
Aspect: cellular component
Evidence codes: IDA direct assay; IEA electronic annotation; TAS traceable author statement

Genes annotated directly (31):
- CHADL (chondroadherin like): is active in, IDA PMID:25451920; IEA | located in, IEA
- PODN (podocan): is active in, TAS PMID:25701227 | located in, IEA
- NYX (nyctalopin): is active in, TAS PMID:25701227 | located in, IEA
- HAPLN3 (hyaluronan and proteoglycan link protein 3): is active in, IDA PMID:12663660; IEA | located in, IEA
- SPOCK2 (SPARC (osteonectin), cwcv and kazal like domains proteoglycan 2): is active in, TAS PMID:25701227 | located in, IEA
- EPYC (epiphycan): is active in, TAS PMID:25701227 | located in, IEA
- ASPN (asporin): is active in, TAS PMID:25701227 | located in, IEA
- KERA (keratocan): is active in, TAS PMID:25701227 | located in, IEA
- HAPLN4 (hyaluronan and proteoglycan link protein 4): located in, IDA PMID:12663660; IEA
- TSKU (tsukushi, small leucine rich proteoglycan): is active in, TAS PMID:25701227 | located in, IEA
- OPTC (opticin): is active in, TAS PMID:25701227 | located in, IEA
- NCAN (neurocan): is active in, TAS PMID:25701227 | located in, IEA
- OMD (osteomodulin): is active in, TAS PMID:25701227
- BCAN (brevican): is active in, TAS PMID:25701227 | located in, IEA
- HAPLN2 (hyaluronan and proteoglycan link protein 2): is active in, IDA PMID:12663660; IEA | located in, IEA
- SPOCK3 (SPARC (osteonectin), cwcv and kazal like domains proteoglycan 3): is active in, TAS PMID:25701227 | located in, IEA
- SPOCK1 (SPARC (osteonectin), cwcv and kazal like domains proteoglycan 1): is active in, TAS PMID:25701227 | located in, IEA
- PODNL1 (podocan like 1): is active in, TAS PMID:25701227
- LUM (lumican): is active in, TAS PMID:25701227
- DCN (decorin): is active in, TAS PMID:25701227 | located in, IEA
- PRELP (proline and arginine rich end leucine rich repeat protein): is active in, TAS PMID:25701227 | located in, IEA
- IMPG2 (interphotoreceptor matrix proteoglycan 2): is active in, IDA PMID:10542133; IEA
- FMOD (fibromodulin): is active in, TAS PMID:25701227
- ACAN (aggrecan): is active in, TAS PMID:25701227 | located in, IEA
- ECM2 (extracellular matrix protein 2): is active in, TAS PMID:25701227 | located in, IEA
- HAPLN1 (hyaluronan and proteoglycan link protein 1): is active in, IDA PMID:12663660; IEA | located in, IEA
- OGN (osteoglycin): is active in, TAS PMID:25701227 | located in, IEA
- BGN (biglycan): is active in, TAS PMID:25701227 | located in, IEA
- CHAD (chondroadherin): is active in, TAS PMID:25701227
- IMPG1 (interphotoreceptor matrix proteoglycan 1): is active in, IDA PMID:10601738; IEA
- VCAN (versican): is active in, TAS PMID:25701227 | located in, IEA
